Organism: Caenorhabditis elegans
Source: Gene Ontology annotations
Aspect: biological process
Evidence codes: IBA biological aspect of ancestor

Genes annotated directly (2):
- wee-1.1 (Membrane-associated tyrosine- and threonine-specific cdc2-inhibitory kinase wee-1.1): involved in, IBA
- wee-1.3 (Membrane-associated tyrosine- and threonine-specific cdc2-inhibitory kinase wee-1.3): involved in, IBA

GO term: negative regulation of G2/MI transition of meiotic cell cycle
Any signaling pathway that decreases or inhibits the activity of a cell cycle cyclin-dependent protein kinase to modulate the switch from G2 phase to MI phase of the meiotic cell cycle.
Identifier: GO:0110031
Parent terms: is a regulation of G2/MI transition of meiotic cell cycle; is a negative regulation of meiotic cell cycle phase transition; is a negative regulation of cell cycle G2/M phase transition
Regulates: negatively regulates G2/MI transition of meiotic cell cycle
